# DNA exonuclease activity

Organism: Escherichia coli K-12
Source: Gene Ontology annotations
Aspect: molecular function
Evidence codes: IBA biological aspect of ancestor; IDA direct assay; IEA electronic annotation

Catalysis of the sequential cleavage of mononucleotides from a free 5' or 3' terminus of a DNA molecule.

Genes annotated directly (3):
- sbcB (exodeoxyribonuclease I): enables, IEA
- sbcC (ATP-dependent structure-specific DNA nuclease - SbcC subunit): enables, IDA PMID:9133662; IBA
- sbcD (ATP-dependent structure-specific DNA nuclease - SbcD subunit): enables, IDA PMID:9133662; IBA

Further genes annotated to more specific terms (17):
orn, recJ, recE, yhbQ, rnm, recC, cas3, xthA, recB, recD, xseA, rnt, tatD, yqgF, xseB, polB, nfo

Identifier: GO:0004529
Parent terms: is a exonuclease activity; is a DNA nuclease activity
Child terms with annotated genes: DNA exonuclease activity, producing 5'-phosphomonoesters (19)
